Organism: Homo sapiens
Source: Harmonizome dataset DISEASES Text-mining Gene-Disease Association Evidence Scores
Set type: disease
Association: gene-disease associations from automated text-mining of biomedical literature
Measurement: association by text-mining

Genes (20):
MAML2 CRTC1 PIP SGTA SH3GL1 AZGP1 DCD KITLG MUC5B FUT4 NOTCH1 PAX8 KRT7 CA9 PAX2 CDX2 MUC2 KRT5 CREB1 LYZ

Gene set: clear cell hidradenoma
